GO term: positive regulation of synapse assembly
Species: Caenorhabditis elegans
Database: Gene Ontology annotations
Description: Any process that activates, maintains or increases the frequency, rate or extent of synapse assembly, the aggregation, arrangement and bonding together of a set of components to form a synapse.
Identifier: GO:0051965
Synonyms: positive regulation of synapse biogenesis; positive regulation of synaptogenesis; up regulation of synapse assembly; up-regulation of synapse assembly; upregulation of synapse assembly
Parent terms: is a positive regulation of nervous system development; is a regulation of synapse assembly; is a positive regulation of cell junction assembly
Regulates: positively regulates synapse assembly
Child terms with annotated genes: positive regulation of synaptic assembly at neuromuscular junction (9)
Aspect: biological process
Evidence codes: IBA biological aspect of ancestor; IGI genetic interaction; IMP mutant phenotype

Genes annotated directly (9):
- unc-40 (Netrin receptor unc-40): involved in, IMP PMID:29742100
- unc-104 (Kinesin-like protein unc-104): involved in, IMP (happens during larval development; occurs in DD neuron; occurs in dorsal body wall muscle) PMID:21609829
- cdk-5 (Cyclin-dependent-like kinase 5): involved in, IGI with unc-104, dhc-1 (happens during larval development; occurs in DD neuron; occurs in dorsal body wall muscle) PMID:21609829; IMP (happens during larval development; occurs in DD neuron; occurs in dorsal body wall muscle) PMID:21609829
- clr-1 (Receptor-type tyrosine-protein phosphatase;protein-tyrosine-phosphatase): involved in, IMP PMID:29742100
- ppm-2 (putative protein phosphatase 2C T23F11.1): involved in, IMP PMID:24810406
- rpm-1 (E3 ubiquitin-protein ligase rpm-1): involved in, IMP PMID:24810406
- casy-1 (Calsyntenin C-terminal domain-containing protein;Secreted calsyntenin-1): involved in, IBA
- fsn-1 (F-box/SPRY domain-containing protein 1): involved in, IMP PMID:24810406
- unc-6 (Netrin unc-6): involved in, IMP PMID:29742100

Further genes annotated to more specific terms (7):
- aex-5 (Endoprotease aex-5)
- bli-4 (Endoprotease bli-4)
- daf-16 (Forkhead box protein O)
- daf-2 (Insulin-like receptor subunit beta;Protein kinase domain-containing protein;receptor protein-tyrosine kinase)
- egl-21 (Carboxypeptidase E)
- egl-3 (Neuroendocrine convertase 2)
- kpc-1 (Furin-like protease kpc-1)
